Gene set: glycosphingolipid biosynthetic process
Species: Homo sapiens
Database: Harmonizome dataset GO Biological Process Annotations 2023
Description: The chemical reactions and pathways resulting in the formation of glycosphingolipid, a compound with residues of sphingoid and at least one monosaccharide. (Gene Ontology, GO_0006688)
Link: http://amigo.geneontology.org/amigo/term/GO_0006688
Set type: biological process
Association: gene-biological process associations from curated gene annotations
Measurement: association by literature curation

Genes (20):
- A4GALT (alpha 1,4-galactosyltransferase (P1PK blood group))
- B3GALT4 (beta-1,3-galactosyltransferase 4)
- B4GALNT1 (beta-1,4-N-acetyl-galactosaminyltransferase 1)
- B4GALT4 (beta-1,4-galactosyltransferase 4)
- B4GALT6 (beta-1,4-galactosyltransferase 6)
- FUT6 (fucosyltransferase 6)
- FUT9 (fucosyltransferase 9)
- LARGE1 (LARGE xylosyl- and glucuronyltransferase 1)
- ST3GAL5 (ST3 beta-galactoside alpha-2,3-sialyltransferase 5)
- ST6GALNAC3 (ST6 N-acetylgalactosaminide alpha-2,6-sialyltransferase 3)
- ST6GALNAC4 (ST6 N-acetylgalactosaminide alpha-2,6-sialyltransferase 4)
- ST6GALNAC5 (ST6 N-acetylgalactosaminide alpha-2,6-sialyltransferase 5)
- ST6GALNAC6 (ST6 N-acetylgalactosaminide alpha-2,6-sialyltransferase 6)
- ST8SIA1 (ST8 alpha-N-acetyl-neuraminide alpha-2,8-sialyltransferase 1)
- ST8SIA2 (ST8 alpha-N-acetyl-neuraminide alpha-2,8-sialyltransferase 2)
- ST8SIA3 (ST8 alpha-N-acetyl-neuraminide alpha-2,8-sialyltransferase 3)
- ST8SIA4 (ST8 alpha-N-acetyl-neuraminide alpha-2,8-sialyltransferase 4)
- ST8SIA5 (ST8 alpha-N-acetyl-neuraminide alpha-2,8-sialyltransferase 5)
- ST8SIA6 (ST8 alpha-N-acetyl-neuraminide alpha-2,8-sialyltransferase 6)
- TM9SF2 (transmembrane 9 superfamily member 2)
